Organism: Drosophila melanogaster
Source: Gene Ontology annotations
Aspect: biological process
Evidence codes: IBA biological aspect of ancestor; IDA direct assay; IEA electronic annotation; IEP expression pattern; IMP mutant phenotype

Genes annotated directly (12):
- alpha-Est7 (alpha-Esterase-7): involved in, IMP PMID:22198472
- blw (bellwether): involved in, IMP PMID:23943867
- Invadolysin (invadolysin): involved in, IMP PMID:23943867
- Lsd-1: involved in, IEP PMID:12077142; IBA
- Lsd-2: involved in, IEP PMID:12676093; IMP PMID:12676093; IEP PMID:14550535; IMP PMID:17079271; 1 more
- Mef2 (Myocyte enhancer factor 2): involved in, IMP PMID:24075010
- puml (pummelig): involved in, IMP PMID:31164391
- Roc1b (Regulator of cullins 1b): involved in, IDA PMID:19067489
- Seipin (seipin): involved in, IEA; IBA
- Su(dx) (Suppressor of deltex): involved in, IDA PMID:19067489
- Uba1 (Ubiquitin activating enzyme 1): involved in, IDA PMID:19067489
- Ubc2 (Ubiquitin conjugating enzyme 2): involved in, IDA PMID:19067489

Genes annotated directly: involved in, IEA (5):
sturkopf, Acbp2, Fitm, CG8814, Acbp1

Further genes annotated to more specific terms (9):
- AMPKalpha (AMP-activated protein kinase alpha subunit)
- apolpp (apolipophorin)
- Cds (CDP-diacylglycerol synthase)
- Ldaf1
- mir-210 (mir-210 stem loop)
- Rdh1 (Retinol dehydrogenase 1)
- SNF4Agamma (SNF4/AMP-activated protein kinase gamma subunit)
- snz (snazarus)
- SREBP (Sterol regulatory element binding protein)

GO term: lipid storage
The accumulation and maintenance in cells or tissues of lipids, compounds soluble in organic solvents but insoluble or sparingly soluble in aqueous solvents. Lipid reserves can be accumulated during early developmental stages for mobilization and utilization at later stages of development.
Identifier: GO:0019915
Synonyms: lipid retention; retention of lipids; sequestration of lipids; storage of lipids
Parent terms: is a nutrient storage
Child terms with annotated genes: lipid transport involved in lipid storage (2); triglyceride storage (5); lipid droplet formation (8)
